Organism: Mus musculus
Source: Enrichr library MGI Mammalian Phenotype 2017
Set type: genes associated with a phenotype

Genes (49):
Ctsf, Etv4, Lrp4, Hspd1, Gbx2, Maoa, Egr2, Chrng, Bhlhe22, Nos1, Fig4, Isl2, Islr2, Isl1, Gdap1, Cdk5, Cacna2d2, Intu, Shh, Nkx2-9, Kif5a, Fuz, Mycbp2, Gfra1, Eef1a2,
Fbxo45, Scyl1, Cacng2, Nefm, Afg3l2, Gli2, Shc1, Dnajc11, Sacs, Sort1, Pak4, Cln8, Cntf, Reep1, Rfx4, Neurog2, Als2, Col25a1, Mnx1, Gphn, Sema3e, Nefh, Cntfr, Cacnb4

Gene set: MP:0000937 abnormal motor neuron morphology
